Organism: Homo sapiens
Source: GTRD 20.06 (part 3 of 3)
Method: at least one ChIP-seq meta-cluster of the factor in the promoter, -1000 to +100 bp from the transcription start site

Bound genes, continued:
DOLPP1, RAB17, DPP3, ORAI1, RPL19, SCAI, MIR4754, ANO6, TMBIM4, ABRACL, ACKR2, PDZD2, SGTB, VPS13D, TBC1D2B, PIGB, ENSG00000200084, LRPPRC, SET, DDX3X, TMEM123, ERVK3-1, CAPN1-AS1, SDF2, KDM3A,
KANK2, CYP39A1, LRRC45, RIOK2, ENSG00000231566, IFI27L1, GDPD5, NECAP2, NAPB, RGMB-AS1, PDS5A, FAM120AOS, AP2B1, C2CD2, UBAP2, PGAP2, AL356019.1, ENSG00000205361, ZHX1-C8orf76, TRA2A, LUC7L, MRPL13, TBC1D17, CD27-AS1, ENSG00000271040,
HSPA14, EIF1, EXD1, CAPN10-DT, ACAD8, ENSG00000249572, ISCU, PPT1, HDHD2, KCNIP2, AC020558.1, ACVR1B, DBT, ELFN1-AS1, GGCT, ENSG00000263020, JADE1, NFS1, TYMS, NUP205, PLAGL2, SLC12A8, PRKAB1, MOB1B, TMEM126A,
RGS14, TMED3, ZNF397, COSMOC, AC245140.2, MYCBP, MEPCE, TRPM4, VOPP1, MRPS11, MTLN, ENSG00000256073, SPDEF, AL590714.1, SMAD7, AC091271.1, MTARC2, TTC7A, GLMP, ENSG00000261459, PIGP, ENSG00000272762, TRIM41, ENSG00000281039, DTL,
ALG8, AP3M1, AC093904.1, LRSAM1, S100PBP, ENSG00000215878, SNHG1, EI24, GOLIM4, PISD, ACBD5, PER2, CDC42SE1, CEP70, CFL2, EBNA1BP2, TMEM238, PPFIA3, MIEF1, CSNK1G2, SFXN4, UTP20, PTPN9, IPO11, PTGES2-DT,
EIF4EBP1, PIGU, COQ8B, MT2A, USP12, GALT, MSH5-SAPCD1, EPHA10, LINC01126, ENSG00000283245, GSK3B-DT, MPC1, ARHGAP1, CADPS2, MTA1, SOX6, NACA, ELOB, MADCAM1, AC092944.1, SULT4A1, CFAP251, SNORD58B, ZDHHC3, RNU6ATAC,
DAD1, BCDIN3D-AS1, RIC1, MAPKAPK3, UBL7, TMEM208, FAABTP, FOXP4-AS1, SDSL, NDUFAF2, CCDC47, PSMA2, TP53BP1, ZNF880, MKRN1, CAP1P2, HERPUD2, TRNT1, LYAR, NMT1, RAB4A-AS1, CTSD, ENSG00000063587, ZNF3, ARPC4-TTLL3,
MKNK1, REEP6, TRIP11, DTWD1, ENSG00000272104, HPN, EIF4A3, IL20RA, C2orf76, METTL23, MCM2, MLLT10, GNG12-AS1, R3HCC1L, GFI1B, UBTD1, P2RX4, BCO1, FYCO1, SUPT3H, CIRSR, PARP10, CYGB, GET4, AC013394.1,
DLAT, PMS2CL, PFN1, CIDEB, PPAN-P2RY11, SAFB, FBXO4, ZDHHC4, NT5C3B, KRABD4, BRI3, NCAPG2, ELOF1, DHX40, SPATS2, MRAS, SNAP23, AC005332.1, MED18, EP400P1, PARGP1, CNPPD1, SRSF1, PPP2R5C, LINC03009,
RPS6KA4, USPL1, ENSG00000244265, ANKRD11, ENSG00000170919, MRPS34, PREX2, SNHG32, SUB1, H2AZ2-DT, HNRNPU, KCNJ11, GINS1, ASNS, MYH10, ENSG00000263884, AL136309.4, MYO5A, SNAPC1, MTUS1, HSD17B11, TTC16, USP32, TRAPPC8, RABL6,
ZC3H4, SMYD3, PATL1, PDE8A, NEK11, SNORA48, CCNH, VEGFA, AKAP10, IQGAP2, AC012615.5, PKD1P6, ZNF668, CAPNS1, ASF1B, DIP2C, CHMP4B, PPCDC, SCAP, ATP8B3, ADNP2, MTERF3, LRRC8B, ZNF702P, SUGT1-DT,
DNAAF10, PKD1, UBQLN1, HYKK, MIR210, ZBTB21, PA2G4, DSN1, FRMPD2, NIT1, AHNAK2, LGI2, COLEC11, STAG1, NPHP3, C19orf53, DPM2, ENSG00000280987, DALRD3, DHX30, SSBP1, DNAAF4, COL4A6, RUFY1, FERMT2,
GTF3C5, CAPRIN2, TUBGCP3, MYO19, NIFK, ENSG00000235013, ENSG00000260735, ENSG00000226900, PECR, MPV17, TMPPE, MIR3621, IQCH, ID2, ADAP1, KRT18, MOCOS, CRLS1, PRKAR1B, ENSG00000272438, ENSG00000241990, MINDY2, ASB13, C2orf42, KLK2,
ZNF518A, ERH, MED19, UBE2O, MIR5684, ENSG00000250770, SLC39A9, TRAPPC12, UBAC2, ENSG00000179277, USH1G, CLDND1, ZSCAN5A, MRPS15, ENSG00000265257, FAM86KP, TTC3, ZNF277, RAD17, RRM2B, ENSG00000268364, EPM2A, ETV2, MT-TC, ANK3,
SOD2, MRM2, ENSG00000242337, ABLIM2, AL049840.4, TRAPPC2L, DBIL5P, ATG9A, PDK1, MMP11, RPL7AP26, RAB33B, LINC02482, GMFB, ATXN2L, ITPRID2, CCT5, NDUFB10, ENSG00000267314, Metazoa_SRP, ENSG00000273269, DUS3L, UQCC5, TOR3A, ZNF670-ZNF695,
DVL1, LOC107984948, CHURC1, CEP20, ENSG00000276302, INSR, GALNT2, LEF1, TK1, TMEM42, FDX2, ABRAXAS2, SNORD12C, ID2-AS1, SEC61G, MAP3K21, TMEM167A, FOCAD-AS1, VPS26C, OTUD6B, CKLF-CMTM1, PRDX2, ZNF354B, HSP90AB1, CDKAL1,
RUSF1-DT, DHX8, ANKRD37, GPAM, ADCY1, TPGS2, MOSMO, TK2, CRYBG3, DNM1, ENSG00000279069, TPI1, LRP6, PLPP5, CERS5, ZC3H6, NGDN, NOP16, AIMP2, POGLUT2, IGSF9, NFE2L2, PUS7, TOR2A, MT-TY,
COX11, POLR2H, ZNF800, AC138207.4, ZFYVE28, PEX3, GAS6-DT, TMEM131, DUS1L, CHMP1A, NETO1, MAFG, ABI1, DNAH14, THAP2, NGRN, LRRC8D, OLA1, NAA10, RPS4XP16, FOXP1, PRR14L, HMBOX1, POGK, YTHDF1,
TMEM243, GART, AP000894.4, PARP2, AKAP17A, BCRP8, CAD, IFT38, ENSG00000233825, ENSG00000225675, ENSG00000240875, ABCC12, CIZ1, SLC30A1, ENSG00000260657, STARD7, CHTF8, AZI2, UBOX5, TLK2, TANGO2, PHKB, CD2BP2, TMEM147-AS1, ENSG00000255819,
SEMA4A, ANAPC7, ENSG00000277108, LINC02709, TMEM9B, GRWD1, GLI4, ENSG00000236269, LINC01703, ENSG00000254610, MDH1, RPS18, ENSG00000174840, LINC01354, ENSG00000228274, RPS6KA5, TSPAN4, TCTN3, IARS1, RAD52, THAP7, NAA15, AFMID, FOSL2, SACK1G,
CLK3, FASTKD5, SNX8, ENSG00000283321, MYL12A, WDR18, MRPL36, LLPH, COA5, ATXN7L2, RHBDD1, URI1, LYSMD1, ZSCAN20, UFM1, ATG101, DAZAP1, CNNM4, BCL2L2, STEAP3, KNTC1, POLR3G, B3GAT3, STARD4, PPAN,
IFRD2, ANKMY2, ENSG00000250600, PXK, BTK, CHD3, RAD23A, YKT6, OTUD4, SART3, UGGT2, POLR2G, SNX33, HNRNPUL2-BSCL2, GTF3C3, CLDN4, ZNF280B, PARP8, LFNG, CDK20, EIF2B2, UBQLN4, SAMM50, FTH1, PAAF1,
MED10, ITPK1, AL139099.4, STARD6, NDUFS7, AL023881.1, DYNLT4, AGBL5, LAMTOR2, ZNF708, ZFAS1, NPHP3-AS1, WASF1, TAGLN2, FOXA1, SAE1, INTS9, PTPMT1, RANBP10, LRR1, AL009181.1, RN7SL521P, ZNF444, PPP3CB, H2BC26,
SCARNA16, UBB, RAN, MAPDA, CACHD1, PPP4R3B-DT, NSMCE1-DT, SPRED1, FAM135A-AS1, SYBU, CLK2, ZNF74, PCNA, MT-TA, TLL2, PDE6D, HSF2, SRRM2, AC026202.3, RRP9, MAPKBP1, DUS2, MTG1, ENSG00000228350, PORCN-DT,
SLC61A1, MEF2C, ATPAF2, TSGA10, KDM6A, TTLL11, SPG11, TARS3, PPME1, POP5, GSX1, DPH2, STOX1, KIAA1191, RPL27, TMPRSS11F, FAM86B3P, TNK2, PRMT3, P3H1, PDHA1, MIR132, Y_RNA, MST1, ENSG00000256206,
ADH5, AKAP1-DT, ARL4A, CLPP, GATA6, VAV2, RPS12, SLC25A40, MIPOL1, FOXK1, AL592166.1, DNAJC2, API5, STX5-DT, SMARCAD1, ENSG00000220804, KCTD5, ABHD14B, FTSJ3, TMEM175, ENSG00000188365, LRRFIP2, RPF2, SDK1, GLRX2,
ZFAND1, ENSG00000281311, ELP3, REEP4, LINC01339, SEC16A, IKZF3, RTN4RL2, FAAP20, DCUN1D4, SSRP1, GATC, ATF3, ENSG00000260000, ENSG00000255104, MIR210HG, AL121906.1, RASIP1, TUBGCP2, METRNL, THOC3, DPH6-DT, HGH1, LSS, FARSA,
MLEC, TRMT2A, NCBP2AS2, ZNF529-AS1, NECAB3, BCL3, GID4, ESYT3, TSNAX-DT, EEA1, FAAH, LOC100128770, BRD4, GNB1L, MTREX, IL6ST-DT, PDE7A, HSP90AA1, FASTK, AC121338.2, MTO1, RLF, NOSIP, DYRK1A, TIMM17A,
LINC01194, POFUT1, SNHG17, TCEAL4, ENSG00000215067, SUGP2, ENSG00000272752, RAD9A, MCM4, RIMKLA, ENSG00000159239, IRF7, ARFGEF3, EIF2S1, RPL22, ANKRD13A, ITGA6, ROBO3, PIM3, SMAD1, NPW, ACADS, VCP, NFKBIA, VAMP2,
HPS6, ZNF770, RBM18, TOR1B, REXO4, PRKCD, CRAMP1, ANKRD40, CPSF1, HDIP1, ACSM3, MICOS13, ASPHD1, NF2, AL021026.1, RFX1, UBAC2-AS1, UBE2Q1, CDCA3, SIM2, ZNF25-DT, AKT1, RCBTB1, TNRC6A, DDX21,
POMGNT2, FOXP2, MSL1, RPL12, PTBP3, GCLC, FBXO21, LAD1, ARHGAP29-AS1, DEK, ZFP36L2, DHDDS, PIEZO1, BCAR3, AHRR, ENSG00000230216, LINC02987, WDHD1, MRPL52, SLC33A1, SORL1, RPTOR, ITGB1, TLE1-DT, TIGD1,
ZNF692, ABHD17B, GRPEL1, WDR89, SLC49A4, PTP4A2, LPAR2, UBE3A, PRKAG1, ZNG1E, UCHL3, GNA13, MEX3D, PRRC1, CCDC88B, NFE2L1-DT, GABRB3, POLR3H, ENSG00000260007, DUSP3, EPN3, LRRFIP1, LINC00839, LPP, SCLT1,
MCPH1, MARVELD2, UNC45A, DPYSL5, FUNDC2, GADD45G, SCAMP2, SNORD25, MAP4K5, EXOSC3, FAM174C, TFPT, NRP1, ZC3H10, SSH1, TRIM16, ARID5B, ACOT13, ZBED8, GPR146, TMEM70, ENSG00000249673, NAA30, PCYOX1, MED9,
DCTN6, CDC25C, CIMAP1B, CREBBP, SMARCD2, ABCC5-AS1, ENSG00000247317, ENSG00000273249, RTN4IP1, G3BP1, PSRC1, ZNF775, TAOK2, AC020910.5, CHAC1, ZNF283, ZNF554, RANBP2, CARMIL3, NSFL1C, NDUFB9, LGR4, CNTN5, NOCT, GAR1-DT,
UBA6-DT, SAAL1, ATP23, LOC124900562, BLTP3B, GOPC, LOC124904522, C1orf216, RHOD, ENSG00000245904, OXR1, ILF3-DT, SEMA3C, ENSG00000259347, ENSG00000267905, SMG1P3, THAP9-AS1, THAP9, SLC9A3-OT1, NFKB2, CLCN6, AC021549.1, SP3, ZNF821, MTCH2,
NUP50, KLF10, MAK16, AEBP2, EDF1, SLC35F5, DCAF12, LINC00665, WDR20, MIR6853, DYNC2I2, AMMECR1L, CPSF4, ENOPH1, HTR5A, SCAMP4, CENPV, ZNF487, ENSG00000250644, STIM1-AS1, FAM222A, SIGMAR1, MRPL45, SRP68, RNU6-2,
RPN1, SPRYD4, LINC00870, LTBP2, PRDM11, MRI1, ENAH, MCPH1-DT, PRKCI, NOP9, DLG3, SLC29A1, ATP8B1, SLC25A24, FOXD3, PDPR2P, ARSK, P4HB, KMT5C, R3HCC1, CRACD, NARF, NR1D1, TMEM268, OSGEP,
ANKH, CCNYL2, TAF1A, CYB5D1, IL15RA, LOC124903031, BRD1, UGDH, FAM21EP, NEDD4, GFER, SNORA14B, RRAGD, TXNDC16, HEBP1, SNRPA1, SCFD1, MIR4716, B3GALNT2, ETNPPL, SLC39A13, GOLGA4, HMCES, SNHG10, ZNF189,
MPI, FRS3, CACNB3, SNORA17B, TMED5, FBRS, EAF1, SCAND1, RUSF1, ENSG00000258957, FH, KLK3, ENSG00000255439, PHYH, GTPBP1, NFATC2IP, IQSEC1, TNRC6C, GRB2, PHPT1, KANK1, STK35, HERPUD1, IGFLR1, PIK3R1,
TACC3, GPAA1, NIP7, UBL7-DT, INTS6, GSEC, C2CD2L, GRB14, WDR46, DNAJB4, ENSG00000283208, ZFTRAF1, GLT8D1, NOL10, EIF3F, DDX5, FANK1, ERICH1, SC5D, ZNF264, LINC02122, PCCB, SLC52A2, ZNF408, HDAC7,
PTRH2, ADAP2, OSCAR, ARHGEF11, MIA2, GNL3, NDUFA7, MKRN2, BID, RNH1, HIP1, AC108002.1, PHC2, UQCRC1, C2CD3, AP006621.1, MRPL1, RSAD1, COIL, CLASRP, AP4M1, ENSG00000228616, WARS2-AS1, HERPUD2-AS1, TBC1D2,
SLC6A9, TFIP11, ENSG00000258777, NPL, COG5, SCYL1, SLC7A2, YAE1, APLP1, ENSG00000261553, F8, SDAD1, OPLAH, ENSG00000258704, TMEM183A, MTMR12, ENSG00000235944, GADD45B, GINM1, SF3B4, PEMT, CEP63, SH3GL1, TMEM14C, HNRNPUL1,
KLHL18, ZNF841, GPR157, PCNX4, AP001412.1, MIR4767, LASP1, NUF2, MAPK6-DT, B4GALT2, PPP4R3B, PARK7, ENSG00000228288, ADCK5, ENSG00000221990, UNC119B, BCL7C, MCMBP, RPSAP31, PIGBOS1, MIDEAS-AS1, FIGNL1, NCDN, ENSG00000249898, KCTD21-AS1,
SLC38A9, NBDY, MTSS2, RPS21, ENSG00000246560, RBM12B-DT, ENSG00000279329, ZFP28-DT, ELL3, ANKRD24, RNF38, UBE2F, ENSG00000279322, AASDH, CDK2AP2, YBEY, DEAF1, RPS6KB2, SNRPD2, AK1, BNIP3, CBX3P2, ZFYVE9, ERMAP, DUBR,
MRPL15, HEY2-AS1, SBNO1-AS1, ENSG00000248275, LINC01144, ANKRD55-AS1, VPS33B-DT, NR2C2, LAMTOR5, CTDSP1, PRKCZ, OBSCN-AS1, TNFRSF11A, ZNF652, EPHB6, PGAP4, LINC03052, RGS5, RPL18, MSI2, PARL, ENSG00000259164, SDHAF4, PDCD5, RHOBTB2,
RBBP9, DDX39A, ENSG00000268750, TXLNGY, AC026191.1, MED16, RCN1, GALE, TPGS1, RPL37A-DT, IL4I1, ZBTB35, IPO9-AS1, LOC101927609, ENSG00000229388, BCL2L11, AMACR, HSPE1-MOB4, NUDT16-DT, TRIOBP, RADIL, PIWIL4, AKIP1, INTS6-AS1, KMT5A,
ABCC4, ENSG00000186184, UQCC4, RPL38, HAUS3, NOP14, NUS1, ASAH1, CCDC12, TTC39C, PIAS3, DONSON, FAM76B, UCKL1, PRRT3-AS1, ENSG00000166848, MT-ND4L, NT5C, ACTMAP, VIM, TESMIN, GRK3, ARMC10, CASD1, CBX7,
SLC2A9, SLC44A3, PCBP4, CALD1, MSRB1, GET3, AC090360.1, SIN3B, RNA5SP21, TRMT11, POMT1, MRPL24, PLEKHA8P1, ECPAS, ENSG00000228201, MCF2L2, LOC124904695, CSAD, AP001160.2, DPY19L3-DT, PNPLA6, DTD2, NDUFAF4, AP000879.2, KAZALD1,
SEC61B, ECSIT, CAP1, AP001178.1, PROSER2, GNA11, TAB1, PUS10, FBXL8, ZNF497, ENSG00000279742, MEX3C, AP3S1, KTN1-AS1, AP000769.2, SH3RF3, CENPM, CHURC1-FNTB, FHIP2A, DHTKD1, AC010198.1, RGL1, NPPC, TMEM14A, ATP5ME,
ESF1, BNIP1, SLC25A16, TMEM11, PKP4, TAF6, CPEB4, NDUFS6, RNF141, PEX13, SPCS1, SLC25A13, RPS7, RCAN1, THBS3, RPS21-DT, FMNL3, TPRA1, RSPH3, UBE4A, UBE3B, RALBP1, MIR4664, DBF4, NKAPD1,
PRRT4, FOXN3, JAK2, ZBTB44-DT, CEBPZ, NDUFS1, PSME3IP1, KDM8, MED20, UHRF1, PRPF6, VMA22, ITGA7, ME1, ENSG00000235159, ENSG00000254791, SACK1H, GYG1, RASGRP1, ENSG00000277524, PER1, ENSG00000237786, LIMD1, NUDT2, TOP1,
MTG2, ENSG00000271938, CCDC136, XBP1, ALG5, PLEKHA8, SLC12A9-AS1, NDUFB2-AS1, AL451069.2, PTGES2, DDIT4, PYM1, G6PD, MAP3K12, DCAF4, ITFG2-AS1, GAPVD1, RNPS1, PAPSS1, WWP2, PABPC4, ENSG00000267740, ENSG00000267416, ENSG00000283563, FKBP7,
SOBP, TUBG1, MID1IP1, MAPT, EHD1, TST, MIR3188, RORC, MRM3, ERCC6L, DENND6A, MAST2, PPP2R3B, NFKB1, ZNF143, TRMT61B, SMKR1, FECH, CU104787.1, TNFRSF21, MAT2B, AC112907.1, RBM47, TTC28-AS1, AC025437.5,
TSNAX-DISC1, NCBP2, YWHAZ, MRPS7, KIFC2, TLE6, TM2D1, CSE1L-DT, AC008622.2, LOC107985535, ENSG00000277830, PMS2P3, PFAS, LINC01134, MSH5, CCNL2, IRAG1-AS1, LRPAP1, ACVR2B, LARP1, MIR4799, NOL6, ENSG00000242759, TTC41P, ARMC1,
PSMD3, PTTG1IP, PIKFYVE, STK11, RPP38, SOCS7, ESPN, MAP2K6, ADAR, NOA1, NRG4, PTPN23, ZC3H15, SLC35A5, GPATCH4, RPRD1B, AC005920.1, ARRDC3, WDR54, ARTN, UBE2T, BCOR, ELP2, RHOQ, AARS2,
SMARCA4, EBLN3P, MRPS18C, ENSG00000255139, USP13, CNOT4, IQCK, R3HDM2, ZMIZ1, AFG2A, ICMT-DT, EMC7, FMC1-LUC7L2, CAPZA1, TRMO, EXOSC9, AC026471.1, TWSG1-DT, FOXRED2, USP24, PITPNA, C6orf52, GOLGA3, SEPTIN7-DT, LOC124904242,
ANKRD29, NQO1-DT, OTOP2, AURKAIP1, MTHFD1L, ENSG00000272384, PUF60, ZNF286A, ZNF341-AS1, VRK3, TCF12, CYP4V2, QRSL1, GALK2, C19orf25, COX16, ENSG00000274760, GTF2B, KIF16B, SNORA26, DEPDC1B, SLC24A1, SLC39A14, TPD52, PRKD1,
ENSG00000261220, POLD2, FLAD1, DHX37, NDUFV1, ZNF816, AC087388.1, PLEKHG2, ARMC8, SMG7, DESI2, PDCD6IP, MSTO1, LOC100289230, ENSG00000258017, FBXL19, SPHK2, AIRIM, LCA5L, GTF2I, PRRC2C, DIAPH1, SCAMP5, THEM6, TMX2,
ERO1B, MCAT, ASH1L, MLF2, CHD6, NCKAP5L, CENPU, HLCS, MGST1, MYORG, SRA1, AC004895.1, PLCB4, CTNNAL1, BPNT1, PGBD5, WARS2, JSRP1, GTF2H4, RAB24, ZBTB38, TPX2, PKN1, MAP2K1, PRKAG2,
SH2D4A, NUDT1, MED15, SZT2, UTP15, RHOF, DNAJB9, AL118558.3, MRPL10, RTF1, UGT8, IBA57, AL121672.3, ADO, RALA, XXYLT1, PFKM, DYRK1B, RNA5SP155, TRIM13, CDK5RAP2, ACO2, PPP1R14B-AS1, TICAM1, SURF6,
TUFM, IL6, DUT, PGD, CBFA2T2, CCDC83, ATP6V0A1, SARNP, BRICD5, HAX1, EED, METTL2B, CIAO1, JAGN1, AC073263.2, TPM3P9, LSM14B, HCFC1, NUP107, MIR8059, EFCAB7, PPP2R1A, TNFRSF10D, NARF-AS2, NCK1-DT,
KCTD21, EIF2B5, IGDCC4, TIMM44, DENND1A, DGUOK, UNG, NAXE, TELO2, NUDT21, MFF-DT, PC, DDX19A-DT, NDC80, TIMM9, TWF2, TARDBP, CNTRL, STYK1, WDR90, PIK3R2, NDUFS3, CRYBB2P1, CDCA5, SEMA3F,
COL6A2, GATA2, SFT2D2, KRT8, PAXBP1, MIR212, SPIN3, PAFAH1B1, ADGRB3, SIAE, AP1G1, RPL7, APBA3, LOC101927839, BECN1, TPP2, AL080276.2, ENSG00000260156, ENSG00000260927, PRPF3, ENSG00000280607, STAG3L3, ENSG00000259863, DPY19L3, TRIM36,
PIMREG, KIF21A, SPIN2B, RN7SL525P, INO80E, ZFP28, AL132857.1, FBXO45, ZNF875, ZNF736, DEGS1, PPCS, CRTC3-AS1, YEATS4, ENSG00000255369, TTC33, AARSD1, STK33, SNORD26, TTI1, LOC101929609, AP001267.1, LTB4R, NOP2, INSYN2B,
FTSJ1, GALNT11, PRKCSH, MIOS, OSMR, HASPIN, EEF1A2, RHPN1, CLBA1, TSSK3, PTBP1, SHBG, AC091965.1, C4orf33, NUDCD1, YBX3, MACROD1, SLC60A2-DT, AC024575.1, UNKL, NR4A1, MXRA8, KATNB1, SERBP1, INTS12,
LRP2BP, PSMC3IP, VPS16, COQ5, TMEM138, ENSG00000256155, NR2C2AP, ENSG00000263307, SUN1, CNST, PSMA4, PITX1, COPRS, SNX24, MAZ, ARF5, MLST8, MEF2D, AMOTL2, MRPS17, USE1, MRTO4, IVD, LIG1, USP14,
PHB1, CC2D1B, CARM1, CPNE7, ANKRD36B, GOLT1A, ZCWPW1, PHF14, PIGT, ENSG00000260729, FAM13A, SLC6A11, HMOX2, SKI, ACAD11, ELL, PTDSS1, HSPE1, B4GALT6, WDR44, PPP1R10, TTLL1, ENDOD1, PELI3, PBRM1,
TMEM54, HEATR1, GGPS1, TRIM32, ZNF616, PSMG2, ATPSCKMT, ARMC5, ZNF184, PCBP1-AS1, RBM48, DNAJB1, SLC25A30, ANKRD42-DT, CCT2, LZTS3, C11orf58, ENSG00000181135, FBXL19-AS1, UNC119, HLCS-AS1, SNHG21, EIF2S3, SBDSP1, FASTKD3,
LDHA, WDR45B, EIF4ENIF1, POLR1E, MANBA, CD83, TRIT1, AC009133.2, DFFA, TBCEL, PROSER1, PFKFB4, ITFG1, ENSG00000273084, SF3B3, BANF1, MIX23, ENSG00000148362, SURF2, ABCD1, LINC02609, SNORA57, SERTAD3, SUPT6H, AC129492.2,
COQ4, ENSG00000264187, NSD2, LINC02851, PLXNB2, ENSG00000227589, ENSG00000224602, POLR3C, SCGB1D2, RBM4, KBTBD6-DT, ISM1, PRPF40A, EWSR1, REPS2, PATJ, METTL26, USP34-DT, AC009088.3, ACACA, AFG3L2, MRPS2, RPL7AP47, DUSP28, CT66,
SUSD4, PPP1R3E, FEM1A, AKTIP, SHQ1, OARD1, TMEM59, PIGL, TAF4, RILPL2, AC018521.2, LUC7L2, PCSK4, PDCD2, DST, PRTG, MARCHF7, CPSF3, ENSG00000272663, ENSG00000264714, ARPC4, SLC25A3, ENSG00000197912, SIGIRR, HNRNPA2B1,
SELENOF, DAXX, SLC5A4-AS1, SLC3A2, ATAD2, WDR11, ENSG00000249085, TREX1, IRAK1, ENSG00000256861, ACOX3, GPAT4, EEIG2, SLC7A8, ANKEF1, LARGE2, CELSR3, PPP2R3C, HOXC13, AC016027.1, E2F7, APTX, ZBTB7A, TMEM186, DDX1,
FBRSL1, POLR1G, PSME2, ENSG00000254860, VPS33A, ABCA17P, HOOK1, ENSG00000282995, ATP2A2, INCENP, CAPN13, GRTP1-AS1, ZNF207, ACYP1, MLLT11, ENSG00000229766, TYW5, ALDH3A2, HSBP1L1, ZNF382, COPS9, ILF2, HCG9, RN7SK, ENSG00000236677,
RPL34-DT, RPL3, LOC105372705, CFAP184, NOL4L, MINCR, LTBP4, CLPX, SBDS, C3orf80, BBLN, RAD1, RPS6KL1, ATP5MG, ATP6V1E2, HSPH1, ERP29, PIN1, PSMD13, BMS1, NUP155, ISCA1, ZNF256, ENSG00000188002, STT3A,
TGDS, AL451085.1, MKRN3, WT1, ENSG00000100101, UBAP1, ENSG00000258186, MRPS10, STX5, LINC02002, TNS2, FAM162A, COMMD1, RMP64, ACER2, SCP2, TYW1, MAPK4, FAM204A, RRP12, RMDN3, ANXA11, GPS2, ODR4, DDX60L,
ATP8B1-AS1, G2E3, FOXJ2, DUSP16, CSNK2B, CRKL, ZNF394, SELL, ENSG00000272931, ENSG00000259827, PACSIN1, RAD21-AS1, RNF214, ZNF346, TOPBP1, AC134349.1, TPD52L2, ENSG00000233246, AC126763.1, TSC22D2, PDCD6, WDR5B-DT, EPB41L4B, ENSG00000254678, CFAP54,
IFT172, METTL14, BATF3, GLB1, DHX9, SNHG16, PRKX, EAF2, BYSL, ZNF225, WWP1, TRIM14, MFF, FAM184A, CARF, NCOA3, ENSG00000272525, MINDY2-DT, FRAT2, MBNL1, SLC39A6, PHF8, PYCR1, MIR22HG, TSR1,
DRG1, CYB561, SNAPC4, RAB11FIP4, CNIH3, PDXP-DT, BMERB1, CCDC112, DUX4L18, TRPC4AP, TIMM23, KAT14, ABCA3, PRDM4, MIS18BP1, TTYH3, SLC25A35, ENSG00000273270, ENSG00000275130, AP001619.1, CGREF1, USHBP1, RAB4A, TFAP2C, MSN,
DSEL-AS1, LINC02236, UBE2I, SMIM12, ADIPOR2, MICALL1, STX18-AS1, FAM229B, CFAP97, SNHG20, STON2, FASTKD1, TTC12, TRDMT1, ARHGAP33, CSTF3-DT, TTLL4, EIF4A1, DPY19L4, MAGOH-DT, SLC22A23, DOT1L, LIMA1, PMS2, NSMF,
RPS19, UBXN8, ENSG00000255513, APMAP, PHLDA1, CBX2, ENSG00000261606, ENSG00000251604, SLX9, JMJD7-PLA2G4B, GRAMD4, VPS72, TAS1R1, RAD21, CDC42BPB, COMMD5, NOLC1, ZNF141, STXBP5, MIR638, LINC01549, PFDN6, ARF1, VWA8, UBE2C,
AMFR, MT-TN, DPH5, PRPF39-DT, ENSG00000281010, ENSG00000231840, NAGLU, PFKFB3, MRPL39, HACL2, HIPK1, RPUSD4, CCDC157, FBL, LOC105370103, ENSG00000233058, DLEU2, AC092720.1, MIR6815, TENM3, CYP11A1, ENSG00000260608, PDLIM7, MRNIP-DT, U2SURP-AS1,
EEF1E1, PTPRK, SUCLG2-DT, TMEM260, CPNE1, LRRC63, TMEM14B-DT, ENSG00000231711, DNAJB11, CFAP96, CCNB1, ALG13, LINC02029, ACTR1A, DSTN, AC099508.1, SNX1, PHF19, AL109945.1, SKIC8, INTS5, CRYBG2, KCNIP3, CYB561A3, PYCR3,
YWHAE, ZXDC, MCFD2, PPFIA2, ENSG00000272888, ENSG00000255872, DDX42, PIGW, TAF15, ENSG00000264920, LDLRAD3, AJUBA, LARS2, FAM81A, ENSG00000223799, DYNC1I2, COLGALT1, ZFYVE27, LIPT1, EHMT1, SUPV3L1, QTRT2, NR1D2, UTP25, ZCWPW2,
NBPF11, CDHR2, SLC36A1, GLT8D2, ENSG00000230021, CLCN2, RHOG, FSIP2, ATG12, TXNL1, LIN9, ENSG00000231188, DOHH, IL17D, TBL1X, DNASE2, CTPS1, CIP2A, BOD1, VMP1, HEXIM2, ENSG00000229068, XYLB, SLC25A26, RBMXL1,
CCDC191, DIP2A, NOMO2, ZMYND8, RUFY3, COL18A1, RMND1, TMEM120B, RRAS2, ENSG00000244573, SNAI2, RHEBL1, AC008115.1, LINC01409, IL10RB, MIR4258, FOXP4, UBFD1, CLASP2, PITX3, MASTL, TLCD4, ADAMTSL4, APEX1, CTTN,
PSMC5, POC1A, MTF1, TBC1D13, SMIM26, PIPOX, DGLUCY, TMEM67, AL034428.1, HAUS4, DYNLRB2, RNF114, RAB12, CHP1, ATP6V1A, ARMH4, SNORD15A, NR1H3, PHKG2, DDX56, TTLL3, DHODH, PPM1G, XRCC3, URB2,
AC002456.1, GOLPH3L, FAR1, SLC27A4, CBLC, FAM117A, KCNG1, FSTL4, MBIP, BUB1B, ZHX1, NRL, RACGAP1, TMEM147, CHAF1A, PSTK, TMEM60, RNU6-7, KNSTRN, CARHSP1-DT, AC011468.5, MT-TP, LOC101929270, BCAT2, DYNC2H1,
NDUFB6, PLEKHH1, CCDC57, MIR615, ABLIM1, SIL1, PANX1, PFN2, HSPBAP1, CDKN2A, AC009961.1, MYDGF, STAG3L5P, CAB39L, ENSG00000224897, NCK1, PRICKLE3, PRUNE2, HIF1A-AS3, ADAM11, MRPS24, RHOBTB2-AS1, ENSG00000255568, MARF1, RFX3,
TFAM, LRP8, SLC2A1, INTS11, AC105137.2, PNKP, DDX19A, ANXA6, GFM1, CCDC88C-DT, COL4A5, RASSF8, ARGLU1, ADNP, ANKRD40CL, GASK1B, TSACC, ZSCAN29, AL161785.3, PLXNA2, ENSG00000259867, FGD4, SEMA4C, BIN1, TUB,
RAE1, MIA3, ANKRD54, SNX30, DHRS7, KANSL2, PIM1, LINC03011, VIPAS39, ENSG00000251535, FDPS, RPL17-C18orf32, C11orf98, PHF20, ENSG00000280367, FGF12, PDXK, EPHA6, HELQ, AC023509.3, AHSA1, SLC26A2, GUCY1A1, ZMIZ2, ETV3,
ARF4, METRN, CASC3, USP35, DCTPP1, STOML1, CCDC121, WT1-AS, AC008406.3, SPOCK1, POGLUT1, ADD1, ATP5MK, SMIM29, PTPA, ICA1, MAML3, ZNF747, HEMK1, ENSG00000225975, PAN2, RAB11FIP3, HSPA6, KAT2A, POLR3D,
STAM-DT, DIDO1, ATG14, ZNF335, CCDC159, GSTP1, UBE2E1, TMEM62, CIAO3, VCPIP1, SYNRG, SLC7A5P1, PRPSAP1

Factor: Q16158
